Pyricularia grisea: curated Gene Ontology annotations
Source: UniProt-GOA
Evidence codes: EXP inferred from experiment; IMP mutant phenotype; IPI physical interaction; ISS sequence or structural similarity

establishment of turgor in appressorium (biological process, GO:0075039)
- MCOR33_007844 (Trehalose-6-phosphate synthase): involved in, IMP PMID:12514128

regulation of gluconeogenesis (biological process, GO:0006111)
- MCOR33_007844: involved in, IMP PMID:12514128

cytochrome-c oxidase activity (molecular function, GO:0004129)
- COX3 (Cytochrome c oxidase subunit 3): enables, ISS

protein binding (molecular function, GO:0005515)
- magA (MAGA): enables, IPI with UniProtKB:Q2LD94 PMID:17255942
- RGS1 (Regulator of G-protein signaling): enables, IPI with UniProtKB:O13314 PMID:17255942

cell septum (cellular component, GO:0030428)
- csm1 (Chitin synthase csm1): located in, ISS

cell tip (cellular component, GO:0051286)
- csm1: located in, ISS

membrane (cellular component, GO:0016020)
- PgNI_10608 (Tetraspanin): located in, EXP PMID:11391010

mitochondrial inner membrane (cellular component, GO:0005743)
- COX3: located in, ISS
